GO term: male meiotic nuclear division
Species: Danio rerio
Database: Gene Ontology annotations
Description: A cell cycle process by which the cell nucleus divides as part of a meiotic cell cycle in the male germline.
Identifier: GO:0007140
Parent terms: is a meiotic nuclear division; part of male gamete generation
Child terms with annotated genes: male meiosis chromosome segregation (1); male meiosis I (5)
Aspect: biological process
Evidence codes: IEA electronic annotation; ISS sequence or structural similarity

Genes annotated directly (3):
- tdrd9 (tudor domain containing 9): involved in, ISS
- tex15 (testis expressed 15, meiosis and synapsis associated): involved in, IEA
- tex14 (testis expressed 14, intercellular bridge forming factor): involved in, IEA

Further genes annotated to more specific terms (5):
mlh1 sycp1 ttk e2f5 meioc
